GO term: L-ornithine biosynthetic process
Species: Sus scrofa
Database: Gene Ontology annotations
Description: The chemical reactions and pathways resulting in the formation of ornithine, an amino acid only rarely found in proteins, but which is important in living organisms as an intermediate in the reactions of the urea cycle and in arginine biosynthesis.
Identifier: GO:0006592
Synonyms: ornithine anabolism; ornithine biosynthesis; ornithine formation; ornithine synthesis
Parent terms: is a ornithine metabolic process; is a amino acid biosynthetic process; is a non-proteinogenic amino acid biosynthetic process
Aspect: biological process
Evidence codes: IEA electronic annotation

Genes annotated directly (1):
- ALDH18A1 (aldehyde dehydrogenase 18 family member A1): involved in, IEA
